# blastoderm cell

Organism: Danio rerio
Source: FishEnrichr library Phenotype GeneRIF Predicted zscore
Set type: genes predicted for the term from their co-expression with genes already linked to it

Genes (66):
tars1 rpl36 dtnba shbg jam3b lfng metap2b agt gatm leg1.2 gapdh sec31a gata6 rpl22 cdo1 slco1d1 dio1 enc3 selenoh ephb4b sdc2 akt2 cdh2 cat ajuba
rock2a krt8 gamt dlc myo1b ttpa gpc4 dusp6 rps19 tm4sf5 rtn4a plod1a rpl5a foxa3 foxa2 yap1 alcamb rab11a slc2a2 apoc1 gata5 pes1 dhrs9 f10 lamb1a
csad gas6 plxnb2a.1 dld hsd17b4 ewsr1a slc31a1 fzd7a met panx1a fabp1b.1 mttp naca leg1.1 gspt1l ybx1
